Transcriptional activation of mitochondrial biogenesis
Homo sapiens, Harmonizome dataset Reactome Pathways 2024

Link: https://reactome.org/PathwayBrowser/#/R-HSA-2151201
Set type: pathway
Association: protein-pathway associations from curated pathways
Measurement: association by literature curation

Genes (54):
PPARA, HELZ2, CREB1, SSBP1, TFB2M, GLUD2, CARM1, MED1, SMARCD3, TBL1XR1, ALAS1, ACSS2, TWNK, GABPB1, POLG2, SIRT5, POLRMT, CRTC1, GABPA, PERM1, HCFC1, RXRA, MEF2D, NCOA2, CYCS,
CAMK4, GLUD1, CHD9, IDH2, SOD2, TFAM, PPARGC1B, TBL1X, PPARGC1A, HDAC3, SIRT4, NR1D1, NCOR1, CRTC3, ATF2, MEF2C, CRTC2, CALM1, MTERF1, NRF1, TFB1M, ATP5F1B, NCOA6, PPRC1, ESRRA,
TGS1, SIRT3, CREBBP, NCOA1
